muscle twitch
Mus musculus (genes given as human orthologs), Harmonizome dataset MPO Gene-Phenotype Associations

minor, sometimes imperceptible, local muscle contractions or uncontrollable movement of a single muscle group served by a single motor nerve fiber or filament sometime, but not always, indicating a neurological disorder (Mammalian Phenotype Ontology, MP_0009046)

Link: http://www.informatics.jax.org/searches/Phat.cgi?id=MP:0009046
Set type: phenotype
Association: gene-phenotype associations from phenotyping studies of knockout mice
Measurement: association by various assays depending on phenotype

Genes (57):
- AGRN (agrin)
- ALDH5A1 (aldehyde dehydrogenase 5 family member A1)
- ARX (aristaless related homeobox)
- ATCAY (ATCAY kinesin light chain interacting caytaxin)
- ATXN7 (ataxin 7)
- BSN (bassoon presynaptic cytomatrix protein)
- CACNA1A (calcium voltage-gated channel subunit alpha1 A)
- CACNA2D2 (calcium voltage-gated channel auxiliary subunit alpha2delta 2)
- CACNB4 (calcium voltage-gated channel auxiliary subunit beta 4)
- CCR10 (C-C motif chemokine receptor 10)
- CIT (citron rho-interacting serine/threonine kinase)
- CLCN1 (chloride voltage-gated channel 1)
- CNTNAP1 (contactin associated protein 1)
- CSTB (cystatin B)
- DST (dystonin)
- DYNC1H1 (dynein cytoplasmic 1 heavy chain 1)
- EFHC1 (EF-hand domain containing 1)
- EPM2A (EPM2A glucan phosphatase, laforin)
- GAD2 (glutamate decarboxylase 2)
- GALC (galactosylceramidase)
- GAN (gigaxonin)
- GLRA1 (glycine receptor alpha 1)
- GLRB (glycine receptor beta)
- GRID2 (glutamate ionotropic receptor delta type subunit 2)
- GRM1 (glutamate metabotropic receptor 1)
- HMX2 (H6 family homeobox 2)
- HMX3 (H6 family homeobox 3)
- HOXA1 (homeobox A1)
- HOXC8 (homeobox C8)
- HTRA2 (HtrA serine peptidase 2)
- HYDIN (HYDIN axonemal central pair apparatus protein)
- ITPR1 (inositol 1,4,5-trisphosphate receptor type 1)
- KCNA1 (potassium voltage-gated channel subfamily A member 1)
- KCNC2 (potassium voltage-gated channel subfamily C member 2)
- KCNJ11 (potassium inwardly rectifying channel subfamily J member 11)
- KCNQ1 (potassium voltage-gated channel subfamily Q member 1)
- KCNV1 (potassium voltage-gated channel modifier subfamily V member 1)
- LAMA2 (laminin subunit alpha 2)
- MYO5A (myosin VA)
- NEU1 (neuraminidase 1)
- NHLRC1 (NHL repeat containing E3 ubiquitin protein ligase 1)
- NPAS4 (neuronal PAS domain protein 4)
- NRP2 (neuropilin 2)
- PCMT1 (protein-L-isoaspartate (D-aspartate) O-methyltransferase)
- PLAUR (plasminogen activator, urokinase receptor)
- PPARGC1A (PPARG coactivator 1 alpha)
- PPT1 (palmitoyl-protein thioesterase 1)
- PPT2 (palmitoyl-protein thioesterase 2)
- RELN (reelin)
- RYR1 (ryanodine receptor 1)
- SCN8A (sodium voltage-gated channel alpha subunit 8)
- SGCE (sarcoglycan epsilon)
- SLC6A5 (solute carrier family 6 member 5)
- SLC7A10 (solute carrier family 7 member 10)
- SNAP25 (synaptosome associated protein 25)
- TFAP2B (transcription factor AP-2 beta)
- USP14 (ubiquitin specific peptidase 14)
